# CGGBP1 (CGG triplet repeat binding protein 1)

Organism: Homo sapiens
Source: ChEA3 tissue library, endocrine glands
Content: genes co-expressed with the factor in samples of this tissue

Co-expressed genes (300):
IL17RB, TRIM27, GNPDA2, TCEAL8, LSM14A, CTCF, WHAMMP2, CBX1, C6orf62, ADH5, RDH14, WDR33, NEDD1, RP11-175P13.3, BTRC, SMARCE1, MIB1, NFE2L3P1, C1QL3, PDS5B, PGM2, KLHL12, DENR, CTD-2583A14.11, UBE2D3,
ZDHHC21, ZNF384, RSBN1, ALMS1P1, HNRNPH2, PABIR1, ZNF613, ZDHHC14, AF121897.4, EIF2B1, CFAP52, RP11-133K1.1, PLGRKT, RAET1E, WRNIP1, PDK3, ADAM8, AC008810.1, AL135745.1, PIANP, MND1, TSSK6, SPDYE19P, SS18, STX7,
TLR5, RP11-20I20.1, BOLA2P2, GPBP1, FAN1, STT3B, WDR11, UFL1, ERLEC1, ALG10B, SMIM12, HTR7P1, SYT3, UBE2J2, FAM241B, TRIM65, MLH3, CSRNP2, CDC7, GLI4, CNGA4, AGGF1P8, CBX3P2, CALHM5, RAB23,
MUCL1, RP11-407P18.1, PSME3IP1, GPR63, RP11-234N17.1, DNAJA1P3, CCDC82, LRRC71, GABRB1, ZNF514, RPS18P6, OSTCP1, CTD-2515H24.1, SAGE4P, GS1-21A4.2, ATG5, JPH4, TSLIG3A, KB-1090H4.2, RAD23BP1, HSPB1P1, RP11-360D2.2, RPL12P15, RNASE13, PEX11B,
ACP3, PTGER4P2, OR52N4, TWIST2, PMS2, FAM169BP, PMS1, MLLT10, RTN4IP1, CTD-2528L19.3, RP11-748L13.7, PSMD8P1, IPPKP1, RPS19P1, DNAJB14, POTEB, RP11-126O22.9, LNX1, AP3D1, CCDC149, RP1-56K13.6, U66059.29, PRSS59P, PRR25, TMEM270,
PYROXD1, RP11-748L13.2, RP11-167N24.3, AC004980.8, SLC25A46, RP11-813P10.2, CCR12P, RPL37P23, CTC-444N24.9, CCDC102A, SPCS2P1, EIF4BP8, RP11-432F4.2, AC108448.2, ARX, RPL24P8, IFITM1, IARS2, MATN4, TTLL2, RP11-169K17.2, DQX1, DYNLT4, OR1K1, RPL37P1,
ADH5P4, SP3P, LLNLR-271C9.1, FABP5P1, RP11-463H24.1, MTND4P5, RP11-777B9.4, RPL17P25, PRMT6, RP11-368J22.2, ANP32E, AP1G1, CFL1P6, CCDC160, DRD5, PPIAP6, CYP2AB1P, SAMM50, RPL35P2, SNX24, RFX5, LEPROT, SLC35B3, RPL35AP32, RP11-83M16.1,
RP4-725G10.3, RP11-298C3.2, CIR1P1, RP11-550C4.4, CBX1P1, CBX1P3, MTND1P27, OR5F1, OR8S1, FRG1KP, PPIAP27, CTD-3107M8.1, AC109829.2, BTF3L4P4, SNRPGP10, RP4-654H19.2, RP11-453D16.2, RPS20P5, AC133141.1, TEDDM2P, HNRNPA3P7, RP4-603I14.3, MIX23P1, OR7E104P, RP11-849F2.10,
RP11-380G5.3, KRTAP10-6, RP11-365H23.1, HNRNPR, RP11-49G2.4, NTSR1, SEC24C, FNBP1L, RPL37AP8, AC004129.9, RP11-520H14.1, NIFKP3, CH17-8C20.5, RP11-510M2.7, RP11-404P21.8, PI3, TXNDC2, RP11-417J1.3, RPS27AP2, ORAI1, PPIAP23, RRM2B, PAFAH1B1, NPHS1, WDR48,
APH1A, HNRNPA1P65, ANXA8, RPL17P26, SPDYE9, RAB1A, RFXAP, C8orf58, EDEM3, SLC30A9, RP11-543B16.1, KCND3, RPGR, MAF, RP11-486O13.3, ENY2, PDSS1, COPG2, RPSAP66, STARD7, PDCD6IP, TCAIM, MEX3A, GSK3B, TSPAN6,
USP45, RP11-401N16.2, RP11-8P13.1, BOLA3P3, WWP1, TMEM214, MYL12BP1, ITM2B, SYCE2, RP11-364M6.1, RHBDF1P1, GXYLT1P5, CDKN1B, RPL37AP1, RAD9B, CRLS1, SACM1L, PFN1P11, SEPTIN2, PCNP, NXPE4, RP11-2C24.9, EIF4A2P3, COQ7, DHX16,
TSGA10IP, VWDE, SPCS3, MAEA, TMEM51, DCP1B, RBMS1, RPL6P8, MTND4P4, AC080125.1, RP1-140K8.2, RPS26P35, ARF5, TM9SF2, PTCD2, SNAI2, EIF3A, BDKRB1, WDR41, RNF13, GUF1, PCDHGA1, COA1, RETREG2, SEMA5A
